Laurin-Sandrow syndrome ORPHA:2378
Homo sapiens, Enrichr library Orphanet Augmented 2021

Set type: genes associated with a disease
Resource: http://www.orphadata.org/

Genes (101):
AHCTF1 ANAPC1 ANKIB1 AQR ARPP19 ASCC3 BAZ1B CAND1 CANX CAPRIN1 CDC27 CHML CKAP5 CLTC CPSF2 CPSF6 CSE1L DNM1L DPY19L4 EXOC5 FAM199X FKTN GSTCD GTF2I GTF3C4
HACD3 HAUS6 HEATR1 HECTD1 HS2ST1 ICE1 INTS2 IPO7 IREB2 KLHL11 LARP4 LMBR1 LRPPRC LRRC58 MATR3 MED13 MFAP3 MIB1 MTREX NAA15 NAA25 NAA35 NCBP1 NUCKS1 NUDT21
NUP133 NUP155 NUP205 OPA1 PANK3 PARG PDS5A PHF6 PIK3C2A PLEKHA8 PPP6R3 PRKCI PRKDC PTPN11 QSER1 RBM12B RC3H2 RIF1 RLIM RPRD1A SCAMP1 SELENOI SLC30A9 SMARCA5 SMARCAD1
TAF2 TAOK1 TASOR2 TMTC3 TNPO1 TOMM70 TRIM37 UBE3C UBQLN1 UBR5 USP37 USP45 USP9X UTP20 VEZT VIRMA XPO1 XPO4 XPOT XPR1 ZBTB41 ZC3H14 ZFR ZMYM4 ZNF678
ZZZ3
